# tricuspid valve hypoplasia

Organism: Mus musculus
Source: Mouse Genome Informatics, Mammalian Phenotype annotations of single-gene genotypes

decrease in the number of normal cells in normal arrangement in the tricuspid valve, typically resulting in decreased size

Genes whose perturbation gives this phenotype (4):
- b2b1519Clo: b2b1519Clo/b2b1519Clo
- b2b1639Clo: b2b1639Clo/b2b1639Clo
- b2b520Clo: b2b520Clo/b2b520Clo
- b2b913Clo: b2b913Clo/b2b913Clo

Identifier: MP:0011680
Synonyms: hypoplastic right atrioventricular valve; hypoplastic right AV valve; hypoplastic tricuspid valve; right atrioventricular valve hypoplasia; right AV valve hypoplasia
Parent terms: is a small tricuspid valve; is a atrioventricular valve hypoplasia
